Disease: Knobloch Syndrome Type I
Species: Rattus norvegicus
Database: Rat Genome Database disease ontology annotations
Identifier: DOID:9002766
Synonyms: KNO1; Knobloch syndrome 1
Parent terms: is a Knobloch Syndrome
Evidence codes: ISO sequence orthology

Genes annotated directly (1):
- Col18a1 (collagen type XVIII alpha 1 chain): ISO from OMIM; ISO from ClinVar PMID:12415512
